microRNA set: WP373 IL 3 Signaling Pathway
Species: Mus musculus
Database: miEAA, miRWalk Pathways mature

microRNAs (69):
- mmu-let-7b-5p
- mmu-miR-101a-3p
- mmu-miR-103-3p
- mmu-miR-106a-5p
- mmu-miR-106b-5p
- mmu-miR-10a-5p
- mmu-miR-122-5p
- mmu-miR-124-3p
- mmu-miR-126a-3p
- mmu-miR-126a-5p
- mmu-mir-132
- mmu-miR-132-3p
- mmu-miR-133a-3p
- mmu-miR-134-5p
- mmu-miR-136-5p
- mmu-miR-139-5p
- mmu-miR-141-3p
- mmu-miR-146a-5p
- mmu-miR-149-5p
- mmu-miR-155-5p
- mmu-miR-15a-5p
- mmu-miR-16-5p
- mmu-miR-17-5p
- mmu-miR-181a-1-3p
- mmu-miR-181a-5p
- mmu-miR-195a-5p
- mmu-miR-19b-3p
- mmu-miR-1a-3p
- mmu-miR-200b-3p
- mmu-miR-200c-3p
- mmu-miR-204-5p
- mmu-miR-206-3p
- mmu-miR-20a-5p
- mmu-miR-210-3p
- mmu-miR-212-3p
- mmu-miR-21a-5p
- mmu-miR-22-3p
- mmu-miR-221-3p
- mmu-miR-223-3p
- mmu-miR-24-3p
- mmu-miR-26a-5p
- mmu-miR-297a-5p
- mmu-mir-29a
- mmu-miR-29b-3p
- mmu-miR-301b-3p
- mmu-miR-30e-5p
- mmu-miR-320-3p
- mmu-miR-324-3p
- mmu-miR-340-5p
- mmu-miR-34a-5p
- mmu-miR-34b-5p
- mmu-miR-34c-5p
- mmu-miR-362-5p
- mmu-miR-375-3p
- mmu-miR-425-5p
- mmu-miR-449a-5p
- mmu-miR-451a
- mmu-miR-466h-5p
- mmu-mir-483
- mmu-miR-483-5p
- mmu-miR-486a-5p
- mmu-miR-497a-5p
- mmu-miR-503-5p
- mmu-miR-541-5p
- mmu-miR-709
- mmu-miR-758-3p
- mmu-miR-7b-5p
- mmu-miR-9-5p
- mmu-miR-93-5p
